# Ganglioside GM3 (d18:1/22:0)

Organism: Homo sapiens
Source: Harmonizome dataset HMDB Metabolites of Enzymes
Set type: metabolite
Association: protein-metabolite associations by manual literature curation
Measurement: association by literature curation

Genes (46):
NPC2, PIGN, PIGH, PIGX, PIGC, NEU2, PIGY, CPTP, GBGT1, HEXA, B3GNT5, LBP, GLTP, HEXB, CD1A, GBA2, CD1D, PIGV, PIGK, PLEKHA8P1, PLEKHA8, PIGM, B4GALNT1, PIGP, PIGB,
PIGT, ST3GAL5, B3GALT5, PIGW, PIGL, PIGO, PIGZ, PIGS, NEU1, CD1E, GM2A, CD1B, PIGG, GPAA1, PIGU, GLTPD2, PIGF, PIGA, CD1C, NEU4, PIGQ

Link: http://www.hmdb.ca/metabolites/HMDB04847
